Organism: Homo sapiens
Source: DSigDB
Evidence: text mining of abstracts

Genes named with it (3):
- GCG (glucagon): PMID 23054970, 25072271, 22804102, 22804102, 21966328, 24213310
- INS (insulin): PMID 21129339, 22815298, 20105039, 21204305, 22960403, 21846326
- LNPEP (leucyl and cystinyl aminopeptidase): PMID 24810618, 23054970, 24010666, 20094043, 21564002, 24239383

Compound: Pramlintide acetate
